USP39 (Homo sapiens): relations recorded in curated interaction databases

USP39 interacts with ACVR1 (BIND/HPRD) [PMID 15761153]; ADARB1 (BioGRID) [PMID 26344197]; APEH (BioGRID) [PMID 26344197]; APP (BioGRID) [PMID 21832049]; ARF1 (BioGRID) [PMID 26344197]; ARHGAP24 (BioGRID) [PMID 36168627]; ARHGAP36 (IntAct/BioGRID) [PMID 32203420]; ARIH1 (BioGRID) [PMID 27565346]; ATF1 (BioGRID) [PMID 35271311]; AURKB (BioGRID) [PMID 31586073]; BAP1 (BioGRID) [PMID 35446349]; BCR (IntAct/BioGRID) [PMID 32707033]; BMI1 (IntAct) [PMID 34316702]; BRD2 (BioGRID) [PMID 30554943]; BRD3 (BioGRID) [PMID 30554943]; BRD4 (BioGRID) [PMID 31239290, 32416067]; BRD7 (BioGRID) [PMID 30940648]; C9orf78 (BioGRID) [PMID 35271311]; CAND1 (IntAct/BioGRID) [PMID 21145461]; CCDC8 (BioGRID) [PMID 24711643]; CD2BP2 (IntAct/BioGRID) [PMID 17353931, 19615732, 28561026, 33961781, 35271311]; CDC5L (IntAct/BioGRID) [PMID 20467437]; CETN2 (BioGRID) [PMID 22939629]; CHD3 (BioGRID) [PMID 28977666]; CHD4 (BioGRID) [PMID 28977666].
USP39 interacts with CHEK2 (BioGRID) [PMID 30771428]; CIT (BioGRID) [PMID 31586073]; CMTR1 (BioGRID) [PMID 30320910]; COPRS (IntAct/BioGRID) [PMID 19615732]; CPSF6 (BioGRID) [PMID 35271311]; CSNK1E (BioGRID) [PMID 26344197]; CTNNB1 (BioGRID) [PMID 36707504]; CUL7 (BioGRID) [PMID 24711643]; DDRGK1 (BioGRID) [PMID 32807901]; DDX21 (BioGRID) [PMID 35271311]; DDX23 (IntAct/BioGRID) [PMID 19615732, 34079125, 35627203]; DDX24 (IntAct/BioGRID) [PMID 19615732]; DDX41 (IntAct) [PMID 25920683]; DHX38 (IntAct/BioGRID) [PMID 19615732]; DHX9 (BioGRID) [PMID 22939629]; DNAAF5 (BioGRID) [PMID 36276075]; DOT1L (BioGRID) [PMID 35850772]; EAPP (BioGRID) [PMID 28561026]; EFTUD2 (IntAct/BioGRID) [PMID 19615732, 28515276, 35271311, 35627203]; EPAS1 (BioGRID) [PMID 32461361]; ESR2 (BioGRID) [PMID 29509190]; EZH2 (BioGRID) [PMID 29669287]; FANCD2 (BioGRID) [PMID 31180492]; FN1 (IntAct/BioGRID) [PMID 19738201]; FOXM1 (BioGRID) [PMID 36119839].
USP39 interacts with FUS (BioGRID) [PMID 35271311]; FXR2 (BioGRID) [PMID 34133714]; FZR1 (BioGRID) [PMID 33306668]; GAR1 (IntAct/BioGRID) [PMID 19615732]; GGPS1 (BioGRID) [PMID 35831314]; GTF3C1 (BioGRID) [PMID 22939629]; H2BC10 (BioGRID) [PMID 34079125]; H2BC4 (BioGRID) [PMID 34079125]; H2BC6 (BioGRID) [PMID 34079125]; H2BC7 (BioGRID) [PMID 34079125]; H2BC8 (BioGRID) [PMID 34079125]; H2BC9 (IntAct/BioGRID) [PMID 30021884]; H3-3A (BioGRID) [PMID 36089195]; H3-3B (BioGRID) [PMID 36089195]; H3C1 (IntAct/BioGRID) [PMID 29568061, 36089195]; H3C10 (IntAct/BioGRID) [PMID 29568061, 36089195]; H3C11 (IntAct/BioGRID) [PMID 29568061, 36089195]; H3C12 (IntAct/BioGRID) [PMID 29568061, 36089195]; H3C2 (IntAct/BioGRID) [PMID 29568061, 36089195]; H3C3 (IntAct/BioGRID) [PMID 29568061, 36089195]; H3C4 (IntAct/BioGRID) [PMID 29568061, 36089195]; H3C6 (IntAct/BioGRID) [PMID 29568061, 36089195]; H3C7 (IntAct/BioGRID) [PMID 29568061, 36089195]; H3C8 (IntAct/BioGRID) [PMID 29568061, 36089195]; H4C1 (BioGRID) [PMID 30804502].
USP39 interacts with H4C11 (BioGRID) [PMID 30804502]; H4C12 (BioGRID) [PMID 30804502]; H4C13 (BioGRID) [PMID 30804502]; H4C14 (BioGRID) [PMID 30804502]; H4C15 (BioGRID) [PMID 30804502]; H4C16 (BioGRID) [PMID 30804502]; H4C2 (BioGRID) [PMID 30804502]; H4C3 (BioGRID) [PMID 30804502]; H4C4 (BioGRID) [PMID 30804502]; H4C5 (BioGRID) [PMID 30804502]; H4C6 (BioGRID) [PMID 30804502]; H4C8 (BioGRID) [PMID 30804502]; H4C9 (BioGRID) [PMID 30804502]; HAPSTR1 (BioGRID) [PMID 35776542]; HCK (HPRD) [PMID 12029088]; HNF4A (BIND) [PMID 14988562]; HNRNPC (BioGRID) [PMID 22939629]; HNRNPU (BioGRID) [PMID 22939629, 35627203]; HSPA4 (BioGRID) [PMID 26344197]; HSPH1 (BioGRID) [PMID 26344197]; HTRA4 (IntAct/BioGRID) [PMID 31470122]; ID1 (BioGRID) [PMID 35636624]; IFI16 (BioGRID) [PMID 31665637]; JUN (IntAct) [PMID 25609649]; KAT8 (BioGRID) [PMID 32711345].
USP39 interacts with KCTD10 (BioGRID) [PMID 31280863]; LGALS9 (BioGRID) [PMID 26344197]; LINC00623 (BioGRID) [PMID 35978332]; LRRK2 (IntAct/BioGRID) [PMID 29513927, 31046837]; LSM1 (BioGRID) [PMID 29395067]; LSM4 (BioGRID) [PMID 29395067]; LSM7 (BioGRID) [PMID 33961781]; LSM8 (IntAct/BioGRID) [PMID 19615732]; MAST1 (IntAct/BioGRID) [PMID 32707033]; MCM7 (IntAct) [PMID 23764002]; MEN1 (BioGRID) [PMID 35850772]; MEPCE (BioGRID) [PMID 17643375]; MKI67 (IntAct/BioGRID) [PMID 26949251]; MMS19 (BioGRID) [PMID 22678362]; MRM3 (IntAct/BioGRID) [PMID 19615732]; MYC (BioGRID) [PMID 36424410]; MYCN (BioGRID) [PMID 35013218]; NAT10 (BioGRID) [PMID 35978332]; NCAPD3 (BioGRID) [PMID 26344197]; NCL (BioGRID) [PMID 27049334]; NCSTN (BioGRID) [PMID 22939629]; NFKBIA (BioGRID) [PMID 36651806]; NFX1 (BioGRID) [PMID 31059266]; NOC3L (IntAct/BioGRID) [PMID 19615732]; NR3C1 (BioGRID) [PMID 31182584].
USP39 interacts with NSUN2 (BioGRID) [PMID 26344197]; NTRK1 (BioGRID) [PMID 25921289]; NUPR1 (BioGRID) [PMID 32780723]; OBSL1 (BioGRID) [PMID 24711643]; PA2G4 (IntAct/BioGRID) [PMID 19615732]; PCNA (BioGRID) [PMID 26344197]; PFKL (BioGRID) [PMID 36276075]; PHB1 (BioGRID) [PMID 27025967]; POC5 (IntAct) [PMID 30845169]; PRC1 (BioGRID) [PMID 31586073]; PRKN (BioGRID) [PMID 35256949, 35509820]; PRP4K (IntAct/BioGRID) [PMID 19615732, 23602568, 35271311]; PRPF19 (BioGRID) [PMID 26344197]; PRPF3 (IntAct/BioGRID) [PMID 19615732, 35627203]; PRPF31 (IntAct/BioGRID) [PMID 19615732, 35627203]; PRPF4 (IntAct/BioGRID) [PMID 19615732, 26496610]; PRPF6 (IntAct/BioGRID) [PMID 19615732, 35627203]; PRPF8 (IntAct/BioGRID) [PMID 19615732, 28515276, 35271311]; PTEN (BioGRID) [PMID 24270891]; RAB27A (IntAct/BioGRID) [PMID 30833792]; RAD18 (BioGRID) [PMID 31076518]; RBM39 (BioGRID) [PMID 22939629, 28302793, 35271311]; RBM42 (BioGRID) [PMID 35271311]; RNF123 (BioGRID) [PMID 29676528]; RNU4ATAC (BioGRID) [PMID 11971955].
USP39 interacts with RNU6ATAC (BioGRID) [PMID 11971955]; RPL22L1 (IntAct/BioGRID) [PMID 19615732]; RRP8 (IntAct/BioGRID) [PMID 19615732]; RUNX1 (BioGRID) [PMID 28533407]; RUVBL2 (BioGRID) [PMID 26344197]; SAE1 (BioGRID) [PMID 25027693]; SAFB (BioGRID) [PMID 22939629]; SART1 (IntAct/BioGRID) [PMID 19615732, 35627203]; SART3 (BioGRID) [PMID 19615732]; SCARNA22 (BioGRID) [PMID 22751105]; SF3A1 (BioGRID) [PMID 22939629, 35271311]; SF3A2 (BioGRID) [PMID 35271311]; SF3B1 (BioGRID) [PMID 22939629, 35271311]; SF3B6 (BioGRID) [PMID 22939629]; SIRT7 (BioGRID) [PMID 32711345]; SLFN11 (BioGRID) [PMID 33536335]; SMG7 (BioGRID) [PMID 29395067]; SNAI1 (BioGRID) [PMID 31911859]; SNRNP200 (IntAct/BioGRID) [PMID 19615732]; SNRNP27 (IntAct/BioGRID) [PMID 19615732]; SNRNP40 (IntAct/BioGRID) [PMID 19615732, 33961781, 35271311, 37689310]; SNRNP70 (BioGRID) [PMID 29802200]; SNRPA (BioGRID) [PMID 35271311]; SNRPB (BioGRID) [PMID 35271311]; SNRPB2 (BioGRID) [PMID 35271311].
USP39 interacts with SNRPC (BioGRID) [PMID 35271311]; SNRPD2 (BioGRID) [PMID 35271311]; SNRPE (BioGRID) [PMID 33961781]; SNRPF (BioGRID) [PMID 35271311]; SNW1 (IntAct) [PMID 20467437]; SON (BioGRID) [PMID 22939629]; SP1 (IntAct/BioGRID) [PMID 20195357, 34197957]; SRPK1 (IntAct/BioGRID) [PMID 23602568, 32707033, 34544400]; SRPK2 (IntAct/BioGRID) [PMID 26167880, 32707033]; SRPK3 (IntAct/BioGRID) [PMID 32707033]; SRSF1 (BioGRID) [PMID 34544400]; SRSF10 (BioGRID) [PMID 22939629]; SRSF11 (BioGRID) [PMID 22939629]; SRSF3 (BioGRID) [PMID 22939629]; SRSF5 (BioGRID) [PMID 22939629]; SRSF7 (BioGRID) [PMID 22939629]; SSRP1 (BioGRID) [PMID 35271311]; STAT1 (BioGRID) [PMID 33127822]; STAU1 (BioGRID) [PMID 30948266]; STIP1 (BioGRID) [PMID 33239621]; SUPT16H (BioGRID) [PMID 22939629]; TOP1 (BioGRID) [PMID 35271311]; TP53 (IntAct/BioGRID) [PMID 19615732]; TPBG (BioGRID) [PMID 22939629]; TRAF6 (BioGRID) [PMID 23105109].
USP39 interacts with TRIM25 (BioGRID) [PMID 23105109, 29117863]; TRIM26 (BioGRID) [PMID 23105109, 33649471]; TRIM39 (BioGRID) [PMID 23105109]; TRIM5 (BioGRID) [PMID 23105109]; TRIM55 (BioGRID) [PMID 22939629]; TRIM67 (BioGRID) [PMID 36215168]; TRIM8 (BioGRID) [PMID 23105109]; TRMT10C (IntAct/BioGRID) [PMID 19615732]; TSR2 (IntAct/BioGRID) [PMID 19615732]; TXNL4A (IntAct/BioGRID) [PMID 19615732]; USP10 (BioGRID) [PMID 32382008]; USP12 (IntAct/BioGRID) [PMID 19615732]; VHL (BioGRID) [PMID 32711345]; VTN (BioGRID) [PMID 22939629]; WWOX (BioGRID) [PMID 24550385]; WWTR1 (BioGRID) [PMID 31332287]; ZC3H18 (BioGRID) [PMID 22939629, 29298432]; ZGPAT (BioGRID) [PMID 28878014]; ZNHIT2 (BioGRID) [PMID 28561026]; ZRANB1 (BioGRID) [PMID 35944360]; ZRANB2 (IntAct/BioGRID) [PMID 19615732].
USP39 is in a complex with ACIN1 (CORUM) [PMID 12226669]; ALYREF (CORUM) [PMID 12226669]; AQR (CORUM) [PMID 12226669]; BCAS2 (CORUM) [PMID 12226669]; BUD13 (CORUM) [PMID 12226669]; BUD31 (CORUM) [PMID 12226669]; CACTIN (CORUM) [PMID 12226669]; CD2BP2 (CORUM) [PMID 12226669]; CDC40 (CORUM) [PMID 12226669]; CDC5L (CORUM) [PMID 12226669]; CDK12 (CORUM) [PMID 12226669]; CFAP20 (CORUM) [PMID 12226669]; CIRBP (CORUM) [PMID 12226669]; CPSF6 (CORUM) [PMID 12226669]; CRNKL1 (CORUM) [PMID 12226669]; CTNNBL1 (CORUM) [PMID 12226669]; CWC15 (CORUM) [PMID 12226669]; CWC22 (CORUM) [PMID 12226669]; DDX17 (CORUM) [PMID 12226669]; DDX23 (IntAct/CORUM) [PMID 12226669, 14681455, 26912367, 30765414, 30975767]; DDX39B (CORUM) [PMID 12226669]; DDX3X (CORUM) [PMID 12226669]; DDX41 (CORUM) [PMID 12226669]; DDX46 (CORUM) [PMID 12226669]; DDX5 (CORUM) [PMID 12226669].
USP39 is in a complex with DHX15 (CORUM) [PMID 12226669]; DHX16 (CORUM) [PMID 12226669]; DHX38 (CORUM) [PMID 12226669]; DHX8 (CORUM) [PMID 12226669]; DHX9 (CORUM) [PMID 12226669]; DNAJC8 (CORUM) [PMID 12226669]; EFTUD2 (IntAct/CORUM) [PMID 12226669, 14681455, 26912367, 30765414, 30975767]; EIF4A3 (CORUM) [PMID 12226669]; ESS2 (CORUM) [PMID 12226669]; HTATSF1 (CORUM) [PMID 12226669]; IGF2BP3 (CORUM) [PMID 12226669]; IK (CORUM) [PMID 12226669]; ISY1 (CORUM) [PMID 12226669]; LSM2 (IntAct/CORUM) [PMID 12226669, 14681455, 26912367, 30765414, 30975767]; LSM3 (IntAct/CORUM) [PMID 12226669, 14681455, 26912367, 30765414, 30975767]; LSM4 (IntAct/CORUM) [PMID 12226669, 14681455, 26912367, 30765414, 30975767]; LSM5 (IntAct) [PMID 14681455, 26912367, 30765414, 30975767]; LSM6 (IntAct/CORUM) [PMID 12226669, 14681455, 26912367, 30765414, 30975767]; LSM7 (IntAct/CORUM) [PMID 12226669, 14681455, 26912367, 30765414, 30975767]; LSM8 (IntAct) [PMID 14681455, 26912367, 30765414, 30975767]; LUC7L3 (CORUM) [PMID 12226669]; MAGOH (CORUM) [PMID 12226669]; MFAP1 (CORUM) [PMID 12226669]; MOV10 (CORUM) [PMID 12226669]; MTREX (CORUM) [PMID 12226669].
USP39 is in a complex with NCBP1 (CORUM) [PMID 12226669]; NCBP2 (CORUM) [PMID 12226669]; NUDT21 (CORUM) [PMID 12226669]; PABPC1 (CORUM) [PMID 12226669]; PAXBP1 (CORUM) [PMID 12226669]; PLRG1 (CORUM) [PMID 12226669]; PPIE (CORUM) [PMID 12226669]; PPIH (CORUM) [PMID 12226669]; PPIL1 (CORUM) [PMID 12226669]; PPIL2 (CORUM) [PMID 12226669]; PPIL3 (CORUM) [PMID 12226669]; PPM1G (CORUM) [PMID 12226669]; PPWD1 (CORUM) [PMID 12226669]; PRP4K (CORUM) [PMID 12226669]; PRPF18 (CORUM) [PMID 12226669]; PRPF19 (CORUM) [PMID 12226669]; PRPF3 (CORUM) [PMID 12226669]; PRPF31 (IntAct/CORUM) [PMID 12226669, 14681455, 26912367, 30765414, 30975767]; PRPF4 (IntAct/CORUM) [PMID 12226669, 14681455, 26912367, 30765414, 30975767]; PRPF40A (CORUM) [PMID 12226669]; PRPF6 (IntAct/CORUM) [PMID 12226669, 14681455, 26912367, 30765414, 30975767]; PRPF8 (IntAct/CORUM) [PMID 12226669, 14681455, 26912367, 30765414, 30975767]; PUF60 (CORUM) [PMID 12226669]; RBM15 (CORUM) [PMID 12226669]; RBM17 (CORUM) [PMID 12226669].
USP39 is in a complex with RBM22 (CORUM) [PMID 12226669]; RBM25 (CORUM) [PMID 12226669]; RBM39 (CORUM) [PMID 12226669]; RBM42 (IntAct) [PMID 14681455, 26912367, 30765414, 30975767]; RBM8A (CORUM) [PMID 12226669]; RNPS1 (CORUM) [PMID 12226669]; SART1 (IntAct/CORUM) [PMID 12226669, 14681455, 26912367, 30765414, 30975767]; SF1 (CORUM) [PMID 12226669]; SF3A1 (CORUM) [PMID 12226669]; SF3A2 (CORUM) [PMID 12226669]; SF3A3 (CORUM) [PMID 12226669]; SF3B1 (CORUM) [PMID 12226669]; SF3B2 (CORUM) [PMID 12226669]; SF3B3 (CORUM) [PMID 12226669]; SF3B4 (CORUM) [PMID 12226669]; SF3B6 (CORUM) [PMID 12226669]; SLU7 (CORUM) [PMID 12226669]; SMNDC1 (CORUM) [PMID 12226669]; SMU1 (CORUM) [PMID 12226669]; SNRNP200 (IntAct/CORUM) [PMID 12226669, 14681455, 26912367, 30765414, 30975767]; SNRNP27 (IntAct/CORUM) [PMID 12226669, 14681455, 26912367, 30765414, 30975767]; SNRNP40 (IntAct/CORUM) [PMID 12226669, 14681455, 26912367, 30765414, 30975767]; SNRNP70 (CORUM) [PMID 12226669]; SNRPA (IntAct/CORUM) [PMID 12226669, 14681455, 26912367, 30765414, 30975767]; SNRPA1 (CORUM) [PMID 12226669].
USP39 is in a complex with SNRPB (IntAct/CORUM) [PMID 12226669, 14681455, 26912367, 30765414, 30975767]; SNRPB2 (CORUM) [PMID 12226669]; SNRPC (CORUM) [PMID 12226669]; SNRPD1 (IntAct/CORUM) [PMID 12226669, 14681455, 26912367, 30765414, 30975767]; SNRPD2 (IntAct/CORUM) [PMID 12226669, 14681455, 26912367, 30765414, 30975767]; SNRPD3 (IntAct/CORUM) [PMID 12226669, 14681455, 26912367, 30765414, 30975767]; SNRPE (IntAct/CORUM) [PMID 12226669, 14681455, 26912367, 30765414, 30975767]; SNRPF (IntAct/CORUM) [PMID 12226669, 14681455, 26912367, 30765414, 30975767]; SNRPG (IntAct/CORUM) [PMID 12226669, 14681455, 26912367, 30765414, 30975767]; SNU13 (IntAct/CORUM) [PMID 12226669, 14681455, 26912367, 30765414, 30975767]; SNW1 (CORUM) [PMID 12226669]; SPEN (CORUM) [PMID 12226669]; SRRM1 (CORUM) [PMID 12226669]; SRRM2 (CORUM) [PMID 12226669]; SRRT (CORUM) [PMID 12226669]; SRSF1 (CORUM) [PMID 12226669]; SRSF11 (CORUM) [PMID 12226669]; SRSF2 (CORUM) [PMID 12226669]; SRSF3 (CORUM) [PMID 12226669]; SRSF4 (CORUM) [PMID 12226669]; SRSF5 (CORUM) [PMID 12226669]; SRSF6 (CORUM) [PMID 12226669]; SRSF7 (CORUM) [PMID 12226669]; SRSF9 (CORUM) [PMID 12226669]; SYF2 (CORUM) [PMID 12226669].
USP39 is in a complex with TCERG1 (CORUM) [PMID 12226669]; TFIP11 (CORUM) [PMID 12226669]; THOC1 (CORUM) [PMID 12226669]; THOC2 (CORUM) [PMID 12226669]; THOC3 (CORUM) [PMID 12226669]; THOC5 (CORUM) [PMID 12226669]; THOC6 (CORUM) [PMID 12226669]; THOC7 (CORUM) [PMID 12226669]; TRA2B (CORUM) [PMID 12226669]; TRIR (CORUM) [PMID 12226669]; TXNL4A (IntAct/CORUM) [PMID 12226669, 14681455, 26912367, 30765414, 30975767]; U2AF1 (CORUM) [PMID 12226669]; U2AF2 (CORUM) [PMID 12226669]; U2SURP (CORUM) [PMID 12226669]; VIRMA (CORUM) [PMID 12226669]; WBP11 (CORUM) [PMID 12226669]; WTAP (CORUM) [PMID 12226669]; XAB2 (CORUM) [PMID 12226669]; ZNF207 (CORUM) [PMID 12226669].